Gene set: GOBP_CELL_CELL_ADHESION
Species: Homo sapiens
Database: MSigDB 2026.2.Hs, GO biological process
Description: cell-cell adhesion
Exact source: GO:0098609

Members (935):
ADGRV1, DSG4, HLA-G, IL1B, NECTIN1, CADM4, MAP2K5, IL2RG, TENM3, LGALS7B, IL2RA, PCDHB11, SELPLG, ITGB8, PALLD, VTCN1, CDH26, ASTN2, PCDHB14, ITGA6, ITGAM, SMARCD2, FERMT3, NECTIN2, TLN1,
PECAM1, GCNT2, TRIM29, SLITRK3, TESPA1, ICOS, PRKCQ, PSMA7, ZC3H8, S100A11, PRKAR1A, PDCD1LG2, PYCARD, ITGB4, SELP, PCDHB18P, FOXO3, CX3CR1, LGALS1, LRFN5, ARID1B, KLF4, CDHR5, NEXMIF, HLA-DQB2,
SERPINE2, HLA-DRA, NR5A2, DCHS1, DSC1, ICAM1, TWSG1, BCL6, IGDCC3, PTPRT, IZUMO1, EP300, ITGA5, CD9, DSCAM, ITGAE, CDH20, MIR31, LGALS9B, PCDHGC4, SMARCA2, CD4, IL2, IGSF5, NODAL,
IL1RAPL1, PSMA4, ADIPOQ, CLDN23, WNT1, POPDC3, PCDHA12, HSPH1, PDGFRA, BRD7, PCDHGA4, FLRT3, FADD, TGFB1, CLDN17, TENM4, PDLIM5, CAMSAP3, RHOH, ETS1, ICAM4, MTOR, SOX4, ITGA11, TGFBI,
CITED2, HBB, PSMB1, ANXA2, PEAR1, NOD2, SLITRK2, GPNMB, DENND6A, BRD2, PCDHA8, IL12RB1, ILK, CNTN2, TNFSF9, IL36B, BOC, SMAD7, CD58, PAG1, CDH10, PLA2G2F, CCL5, CTSG, VAV1,
CDH16, MMRN1, DAPL1, EFNB2, CLDN7, CDH5, MYL12A, SMARCC1, BMP5, HAVCR2, CLDN20, SLITRK1, B4GALNT2, PCDH19, CD24, VMP1, DSC3, CELSR2, HLA-DRB4, CCR2, FUT3, SPINT2, TACSTD2, NPNT, NF2,
CD47, GATA5, UFL1, PCDHA9, PCDH11Y, EBI3, CADM2, SMARCA4, FAT2, PVR, PCDHGB7, ANK3, PSMB9, SCARF1, ITGB6, ICAM3, ROCK1, HLA-DPA1, CLDN19, CD276, PLG, B2M, ITGA7, CDK5R1, SOX13,
PCDHGA2, SOCS1, PRKAA1, EGFR, OPCML, ITGA8, VSIG10L2, CD209, DUSP10, ITGB7, CDC42EP1, MIR21, ICOSLG, CDH24, ITGA2, PSMB8, CRB1, CELSR3, IL4, CD300A, CLEC4M, IFNB1, TUBB1, SHH, PCDHB4,
CLIC1, CRNN, CALCA, HMCN1, REG3A, IGDCC4, FOXA1, EPHA7, PTK7, GLDN, PCDHB8, ICAM2, SWAP70, MIR92A1, TNFSF18, CEACAM5, MAP3K8, KIRREL2, CYRIB, CELA2A, TMIGD1, CNTN5, SPARCL1, THBS1, FGG,
CLDN1, CLDN15, FOXA2, RARA, FIBP, BMP4, SPN, PCDHAC2, MIR222, NLGN4Y, NRXN2, PCDHGA1, CDH22, SDK2, CTLA4, TNIP1, PCDHGA6, PCDHA10, MYPN, CCL21, CADM3, PCDHGA12, JAML, IL4I1, PSG2,
LRP6, CDHR2, JAK2, CHST2, RASGRP1, PTPRS, TLN2, BMP6, RNASE10, THBS4, MEGF11, MYL9, PTPRM, CLDN4, LILRB2, FYN, ITGBL1, MAD2L2, PIP5K1C, OPA1, GATA3, DSG1, PCDHGA10, LEF1, PSG5,
LRRC7, AIF1, NR4A3, ALOX5, PLA2G2D, ZNF703, NCK2, AMIGO2, LEP, ADGRL3, ACTB, PLA2G2A, TRPV4, PSMA2, FGL1, SIRPB1, THY1, HLA-DRB3, PHF10, IL1RAP, CLDN6, HSPD1, SERPINB8, LRRC4, NT5E,
IGF2, IL12RB2, FGA, MEGF10, PSMA3, PCDHB3, CBLN1, ARID2, PPIA, CLSTN3, PTPRD, CDH15, PCDHA7, PNP, GOLPH3, LRFN3, PCDHGB2, NRXN3, AGER, DSC2, CEBPB, PCDH8, CDH9, CLDN10, FLOT2,
RUNX3, DSG3, MPZ, CD80, PCDHGA11, PCDHB6, BTN2A2, DLG2, NPHS1, CDH13, IGSF11, ESAM, KIRREL1, CD44, BRD4, MAG, CDHR1, SRPX2, PCDHB15, PCDHGC3, HLA-DOB, ROBO4, ITGA9, BAIAP2, RAP2B,
CDH19, NINJ2, ACTG1, S100A9, HLA-E, PCDHB5, CARD11, BMI1, IGSF23, UBASH3B, TARM1, TMIGD2, XG, CSTA, TENM2, PCDHGB5, ADAM8, CD28, CDH1, POPDC1, CD33, ADAMTS18, KAT5, TGFB2, IGF1,
PSMA5, VEZT, MYADM, MAGI1, ITGA2B, PCDHGC5, PDCD1, EZR, SEMA4D, PCDH9, KLRC4-KLRK1, CD177, YTHDF2, NCK1, ITGB5, HMGB1, CRB2, CLDN22, CCR7, LIMS1, PLXNB3, FUT9, CLSTN1, SOX12, ZMIZ1,
PCDH1, FGFRL1, IL15, PSMA1, IHH, CD200, PRKCA, IFNA2, VNN1, AKT1, NRXN1, ICAM5, NCAM2, OLR1, NPHP4, TRAF6, ZBTB7B, ARVCF, HMCN2, COL13A1, PPP3CA, CCL25, CNTN1, IGLON5, ATP2C1,
NKAP, SCRIB, VCAM1, PCDH12, CLDN3, FER, FUT4, PRKCZ, PKP2, FUT7, LRRC4C, TJP3, ITGA10, JAK1, PRTG, PCDHGB6, PCDHB16, PCDH10, IL6ST, XCL1, LGALS2, MADCAM1, GCNT1, SMARCB1, CEACAM1,
STXBP6, WNK1, LRRC4B, HLA-DQA2, IL10, NEO1, CD70, RC3H2, MPZL2, CELSR1, DOCK8, JAM3, PCDHB7, DCC, CTNNA3, RASAL3, MIR221, CDH6, SCARF2, DLG3, ATP1B2, CD40LG, AMBRA1, JAM2, GNAS,
EPO, ADD2, HLA-DQA1, SLC7A1, FLOT1, PLXNB2, CEACAM8, TNF, VPS33B, MIR30B, IL1A, CERCAM, FSTL3, PKHD1, EFNA5, LGALS9C, SKAP1, ROBO2, CD2, PRKCD, CDH2, CHST4, LAMA3, MINK1, ZP3,
KLRK1, NEGR1, ACTL6B, VCL, PIEZO1, GATA1, ITGA4, ITGAD, NTNG2, CD200R1, C1QTNF1, PSMA6, CDSN, SELL, ADAM9, PCDHGA7, LSAMP, MIR27A, CEACAM6, METAP1, STAT5A, SPI1, HHLA2, FGB, CLSTN2,
CDH3, NLRP3, MDK, APOA1, SMARCD3, LPP, MIRLET7G, CDHR4, PDPN, ITGB1, PAK4, DSCAML1, KIT, LAPTM5, PCDHA2, PKD1, PLPP3, NOTCH1, SMARCC2, RHOA, SLC6A4, TIPE2, ELANE, PTPN6, SLITRK5,
CLECL1, RGCC, CCN3, SIRPA, PKP1, TNFRSF13C, LRG1, CAV1, CLDN14, PERP, SIRPG, AP3B1, FAT1, PIK3CB, EPHA4, SLC39A8, RUNX1, ELFN2, NECTIN4, PSMB4, EPHB3, DLG1, BMP2, GRID2, PODXL2,
IL12A, PCDHA4, CBL, LILRB4, PCDHGA9, ASCL2, PTK2, PCDHA11, CDON, RELA, NPTN, FOXJ1, PRICKLE1, PSG11, ENTPD1, DLG4, PTPN22, SRC, MIR146A, CEACAM19, ROBO3, PCDHGA8, PCDH15, CD84, IGFBP2,
KRT18, ARID1A, MIP, PCDHB2, ASS1, SELE, TMEM47, EPHA3, STXBP3, CD48, PLEK, TFRC, MIR125A, HLA-A, HLA-DMA, NOTCH4, SMARCE1, ABCA12, IRF1, PARVA, TYK2, RAG2, IFNL1, ZDHHC21, TNFRSF14,
CCDC88B, CTNND2, GNRH1, ITGAX, TENM1, CX3CL1, NEXN, PCDHB1, LAMB1, CBLB, IL23R, PIK3R6, CLDN8, NTM, LAX1, PDPK1, ANXA1, NINJ1, CLDN18, IL21, ALOX12, ADAM19, FXYD5, EMILIN2, AMIGO3,
FBLIM1, ZDHHC2, CD93, TNFSF14, CDH8, NFAT5, HLA-DQB1, FOXP3, NLGN4X, MAP2K1, SDK1, CRTAM, ADGRG1, IL6R, NRCAM, ROBO1, SART1, CDH18, CLDN5, EMB, VSIG4, L1CAM, CNTN6, YES1, CXADR,
ILDR2, PPM1F, SOCS5, GPC4, NECTIN3, PIK3CD, EPCAM, CCL2, CCDC141, HLA-DOA, HLA-DMB, ITGAL, PCDHB13, LGALS9, SIGLEC1, LYN, COL8A2, CD27, CDH4, NLGN2, HFE, AMIGO1, PCDHA6, XBP1, CD5,
MAPK7, CTNNA1, CDH23, TJP2, MSN, PCDH7, ACTL6A, CLDN16, RAG1, PCK1, TYRO3, ITGAV, RIPOR2, JUP, YWHAG, IGSF9, TIGIT, MIR141, DCHS2, PCDH17, CSK, CNN3, SERPINF2, HTR2A, MIR181C,
TMOD3, JAK3, PTPRC, CSRP1, KLHL22, LAG3, CDH7, LOXL3, ADTRP, ITGB2, ITGB3, S100A8, CDHR3, BMP7, RET, PLEKHA7, IRAK1, PSEN1, PCDHA5, CTNNA2, SYK, SLC4A2, HSPB1, TMX1, CD55,
TRO, FAT4, PCDH20, ZBTB16, CDH12, KIRREL3, DPP4, ZAP70, GFUS, FLNA, PRKG1, GPR65, MYOT, ZP4, BSG, MMP24, ITGA1, HLA-DRB5, PPP1CA, CD34, PLAUR, VSIG10, LGALS3, CXCL12, PTPN11,
CBLL1, TNFSF11, IL7, CDH11, AFDN, NCKAP1L, PSMB3, CD164, MALT1, SDC4, FAT3, PCDHA13, GLMN, PKP3, GTPBP4, PSMB10, PTPRU, VEGFA, PCDHGB4, TBX21, BLOC1S4, METTL3, ZC3H12A, KLHL25, MIRLET7E,
GLI2, IL1RN, PCDHGB3, THBS2, MUC21, LIMS2, PCDHB10, CD99, GP6, CD274, PSMB2, ZAN, CEACAM18, COL14A1, PDLIM1, AKNA, PTPN23, CD160, CNTN4, POSTN, CD69, PKD1L1, CD46, PBRM1, MDGA1,
PCDH11X, IL12B, BAIAP2L1, CLDN2, GPR35, IL7R, DSG2, DUSP3, NLGN1, CADM1, PCDHB9, STXBP1, UMOD, HTN1, CLDN9, APOA4, CD86, PCDHA1, ABL2, CELA2B, VSIR, BTLA, WNT7B, PRNP, ARG2,
NFKBIZ, IL6, ZBTB1, ABL1, ACVR1, IL18, NLGN3, RC3H1, PKP4, FBXO38, CD6, GLI3, ANXA9, TNFSF4, TNFRSF21, PCDHA3, CTNNB1, JAG1, MFSD2B, ITGA3, DSP, LILRB1, IL23A, NFKBID, COL19A1,
PCDHB12, CCL19, ALCAM, CDH17, CLDN11, LCK, RAC2, FCHO1, KIFC3, CCL28, CXCL13, UNC5D, HAS2, RAB10, HLA-DPB1, PCDHGA5, CD81, ARG1, SH2B3, PPARA, F11R, DLG5, HLA-DRB1, CBFB, MIA3,
TGFBR2, CTNND1, PCDHAC1, PCDH18, ASTN1, CDKN2A, TMEM131L, SLAMF1, STK10, NTNG1, PTPN2, CD3E, ROPN1B, PLEKHG4B, SMARCD1, CLDN12, PTPRF, P2RY12, POPDC2, PIK3CG, ST3GAL4, TJP1, SFN, CR1, RAP1GAP,
PCDHGA3, NPHP1, CD1D, NFASC, PODXL, LRFN4, PLA2G5, CYFIP2, PCDHGB1, ADA
